Organism: Caenorhabditis elegans
Source: WormEnrichr library GO Biological Process AutoRIF Predicted zscore
Set type: genes predicted for the term from their co-expression with genes already linked to it

Genes (200):
unc-82, catp-7, C44H9.5, F53B3.6, math-3, ZK1290.13, dnbp-1, nhr-88, xbx-5, hlh-11, hif-1, glt-1, dec-7, famk-1, F45D3.2, dre-1, adt-2, mgl-2, dur-1, cfh-1, F09B12.3, egl-15, mfsc-1, pcp-1, H18N23.2,
scav-1, madf-9, ptr-14, nhr-27, mbl-1, tdo-2, pat-12, nhl-1, ace-2, vha-15, F28C1.3, egl-44, C34F6.10, lec-3, got-1.2, ncs-2, ncx-2, F41C3.2, gon-1, lpr-2, jph-1, M04C3.1, T23E7.2, wdr-62, F46G10.2,
T01E8.1, R07E3.1, nhx-4, haf-4, F32B5.6, myrf-1, Y15E3A.4, plc-1, klp-4, C27H5.2, srap-1, meic-1, Y54F10AM.8, mlc-1, soc-2, nkb-3, F47G3.1, smp-2, ifbp-1, Y70G10A.3, lim-9, F35B12.9, ncr-1, crim-1, vha-20,
T13H5.1, F49E2.2, ucr-2.1, egl-8, tps-1, maf-1, C14A4.12, gei-1, C33D9.3, cpz-2, klf-1, plc-2, rskn-2, pde-6, nep-26, gon-2, ccch-1, drh-2, pho-4, gas-1, unc-49, hir-1, acs-17, kcc-2, ZK121.2,
dct-6, nhx-8, aat-5, nhr-144, nhr-45, C18B2.5, ipla-7, hda-4, haf-9, clec-72, fozi-1, Y32F6B.1, Y43E12A.2, adah-1, cpna-1, nhr-14, vab-19, nrfl-1, pgp-10, ets-4, ist-1, kin-1, acy-3, F35B12.10, F21D12.3,
hmit-1.3, F45D3.3, oac-46, ifb-2, T23F2.2, tep-1, fshr-1, itx-1, C45G7.13, F32B5.7, tyr-6, twk-8, clp-1, Y105C5A.15, nlg-1, K02C4.5, maph-1.1, gly-6, sma-10, mef-2, snf-3, B0303.11, gpd-2, ceh-18, ZC190.4,
ZK470.2, dapk-1, prk-1, mrp-1, sma-9, tax-6, C14H10.3, trak-1, ampd-1, rig-6, kin-29, lfe-2, math-26, F07A11.4, srlf-32, pes-7, pmp-4, T19D12.2, inx-13, let-756, cah-3, K03A11.5, unk-1, mca-2, dpf-6,
inx-16, F42G2.2, F55H12.3, F22E12.1, tpa-1, mop-25.1, bar-1, ncx-1, tmbi-4, pde-4, saeg-1, camt-1, dlk-1, msi-1, vhp-1, tmc-1, nep-2, F56D5.6, K11D9.3, ifc-1, tom-1, fbxl-1, ucr-2.2, kin-2, gyg-1

Gene set: carnitine metabolic process (GO:0009437)
